GO term: neuromedin U binding
Species: Canis lupus familiaris
Database: Gene Ontology annotations
Description: Interacting selectively and non-covalently and stoichiometrically with neuromedin U, a hypothalamic peptide involved in energy homeostasis and stress responses.
Identifier: GO:0042924
Synonyms: NMU binding
Parent terms: is a neuropeptide binding
Aspect: molecular function
Evidence codes: IEA electronic annotation

Genes annotated directly (2):
- NMUR1 (neuromedin U receptor 1): enables, IEA
- NMUR2 (neuromedin U receptor 2): enables, IEA
